Organism: Homo sapiens
Source: TFLink, small-scale evidence (part 1 of 2)

Targets (355):
- CASP3: chromatin immunoprecipitation assay, inferred by curator [GTRD, ReMap, TRRUST]; PMID 27924024, 29087512, 29126285, 20056115
- EDN1: chromatin immunoprecipitation assay, inferred by curator [GTRD, HTRI, KEGG_via_DoRothEA, ReMap, TRRUST]; PMID 29126285, 27899662, 18226221, 29087512, 27924024, 21334436 and 1 more
- IL2RA: chromatin immunoprecipitation assay, inferred by curator [GTRD, IntAct_via_DoRothEA, KEGG_via_DoRothEA, ReMap, TRED, TRRUST]; PMID 9135552, 29126285, 24234451, 27899662, 11781710, 27924024 and 3 more
- VCAM1: chromatin immunoprecipitation assay, electrophoretic mobility shift assay, inferred by curator [GTRD, HTRI, KEGG_via_DoRothEA, ReMap, TRED, TRRD_via_DoRothEA, TRRUST]; PMID 29126285, 16385502, 27899662, 10833420, 22708120, 27924024 and 15 more
- CSF3: chromatin immunoprecipitation assay, inferred by curator [GTRD, ReMap, TRED]; PMID 29126285, 27924024, 17202159
- YY1: chromatin immunoprecipitation assay, inferred by curator [GTRD, ReMap, TRRUST]; PMID 29126285, 17438126, 16784892, 27924024, 29087512
- KDM2A: chromatin immunoprecipitation assay, inferred by curator [GTRD, ReMap, TRRUST]; PMID 20080798, 29087512, 29126285, 27924024
- COL1A1: chromatin immunoprecipitation assay, inferred by curator [GTRD, ReMap, TFactS_via_DoRothea, TRED, TRRUST]; PMID 29126285, 11277268, 22761861, 27924024, 17202159, 29087512
- HLA-F (major histocompatibility complex, class I, F): chromatin immunoprecipitation assay, inferred by curator [GTRD, TRRUST]; PMID 11137213, 29087512, 27924024
- NOS3: chromatin immunoprecipitation assay, inferred by curator [GTRD, HTRI, ReMap, TRRUST]; PMID 29126285, 17081374, 27924024, 18397880, 29087512, 22900683
- VWF: chromatin immunoprecipitation assay, inferred by curator [GTRD, ReMap, TRRUST]; PMID 10848823, 29087512, 29126285, 27924024
- TERT: chromatin immunoprecipitation assay, inferred by curator [GTRD, ReMap, TRRUST]; PMID 29087512, 29126285, 27924024, 18541630
- CDK6: chromatin immunoprecipitation assay, inferred by curator [GTRD, ReMap, TRRUST]; PMID 18504428, 29087512, 29126285, 27924024
- TWF2: chromatin immunoprecipitation assay, inferred by curator [GTRD, ReMap, TRED]; PMID 29126285, 27924024, 17202159
- NANOS1: chromatin immunoprecipitation assay, inferred by curator [GTRD, ReMap, TRRUST]; PMID 29087512, 29126285, 27924024, 17081374
- STIM1: chromatin immunoprecipitation assay, inferred by curator [GTRD, IntAct_via_DoRothEA, ReMap]; PMID 29126285, 25016017, 27924024, 24234451
- NANOS3: chromatin immunoprecipitation assay, inferred by curator [GTRD, ReMap, TRRUST]; PMID 29087512, 29126285, 27924024, 17081374
- KLF2: chromatin immunoprecipitation assay, inferred by curator [FANTOM4_via_DoRothEA, GTRD, ReMap]; PMID 27924024, 29126285, 15988006, 20211142
- CCNB1: chromatin immunoprecipitation assay, inferred by curator [GTRD, ReMap, TRRUST]; PMID 29126285, 19610058, 27924024, 11861406, 29087512
- HBEGF: chromatin immunoprecipitation assay, inferred by curator [GTRD, ReMap, TRRUST]; PMID 29087512, 22641673, 29126285, 27924024
- LCN2: chromatin immunoprecipitation assay, inferred by curator [GTRD, ReMap, TRRUST]; PMID 15536164, 29126285, 19707556, 24391115, 27924024, 29087512 and 1 more
- VEGFA: chromatin immunoprecipitation assay, inferred by curator [GTRD, IntAct_via_DoRothEA, KEGG_via_DoRothEA, ReMap, TRRUST]; PMID 17407600, 24413684, 29126285, 24234451, 27899662, 18056465 and 10 more
- PTAFR: chromatin immunoprecipitation assay, inferred by curator [GTRD, TRRUST]; PMID 27924024, 29087512, 11502209
- ITGAX: chromatin immunoprecipitation assay, inferred by curator [GTRD, ReMap, TRRUST]; PMID 27924024, 29087512, 29126285, 7678251
- SLC9A2: chromatin immunoprecipitation assay, inferred by curator [GTRD, ReMap, TRRUST]; PMID 27924024, 29087512, 29126285, 11254504
- TBX21: chromatin immunoprecipitation assay, inferred by curator [GTRD, KEGG_via_DoRothEA, ReMap, TRRUST]; PMID 29126285, 27899662, 27924024, 17407192, 29087512
- ALOX5AP (arachidonate 5-lipoxygenase activating protein): chromatin immunoprecipitation assay, inferred by curator [GTRD, ReMap, TRRUST]; PMID 29087512, 29126285, 27924024, 20194722
- TNFRSF10B: chromatin immunoprecipitation assay, inferred by curator [GTRD, ReMap, TRED, TRRUST]; PMID 18599488, 29126285, 19351839, 29087512, 27924024, 17202159 and 1 more
- CR2: chromatin immunoprecipitation assay, electrophoretic mobility shift assay, inferred by curator [GTRD, HTRI, ReMap, TRRUST]; PMID 29126285, 27924024, 29087512, 12444129, 22900683
- CXCL3: chromatin immunoprecipitation assay, inferred by curator [GTRD, ReMap, TRED]; PMID 29126285, 27924024, 17202159
- CD58: chromatin immunoprecipitation assay, inferred by curator [GTRD, ReMap, TRRUST]; PMID 29087512, 29126285, 27924024, 9733827
- CCL20: chromatin immunoprecipitation assay, inferred by curator [GTRD, ReMap, TRED, TRRUST]; PMID 29126285, 22240809, 27924024, 17202159, 29087512, 11749970
- CARD8: chromatin immunoprecipitation assay, inferred by curator [GTRD, ReMap, TRRUST]; PMID 29087512, 17878386, 29126285, 27924024
- NLRP2: chromatin immunoprecipitation assay, inferred by curator [GTRD, TRRUST]; PMID 18056399, 29087512, 27924024
- PSMB10: chromatin immunoprecipitation assay, inferred by curator [GTRD, ReMap, TRRUST]; PMID 29087512, 29126285, 27924024, 18694960
- LTC4S: chromatin immunoprecipitation assay, inferred by curator [GTRD, TRRUST]; PMID 12574384, 29087512, 27924024
- ADORA1: chromatin immunoprecipitation assay, inferred by curator [GTRD, ReMap, TRRUST]; PMID 29087512, 29126285, 27924024, 9547356
- FASLG: chromatin immunoprecipitation assay, inferred by curator [GTRD, ReMap, TRRUST]; PMID 16770006, 29126285, 12655294, 10671224, 27924024, 15160330 and 2 more
- CYP1A1: chromatin immunoprecipitation assay, inferred by curator [GTRD, ReMap, TRRUST]; PMID 27924024, 29087512, 29126285, 19928584
- IRF1: chromatin immunoprecipitation assay, inferred by curator [FANTOM4_via_DoRothEA, GTRD, ReMap, TRRUST]; PMID 15659797, 29126285, 12077266, 20211142, 27924024, 9336467 and 2 more
- IL12A: chromatin immunoprecipitation assay, inferred by curator [GTRD, KEGG_via_DoRothEA, ReMap, TRRUST]; PMID 29126285, 27899662, 18690006, 27924024, 29087512
- UPP1: chromatin immunoprecipitation assay, inferred by curator [GTRD, ReMap, TRRUST]; PMID 29126285, 29087512, 20544543, 27924024
- GTF2B: chromatin immunoprecipitation assay, inferred by curator [GTRD, ReMap, TRRUST]; PMID 29087512, 7706261, 29126285, 27924024
- NOS1: chromatin immunoprecipitation assay, inferred by curator [GTRD, TRRUST]; PMID 29087512, 27924024, 17081374
- CXCL12: chromatin immunoprecipitation assay, inferred by curator [GTRD, TRRUST]; PMID 29087512, 17530707, 27924024
- COL1A2: chromatin immunoprecipitation assay, electrophoretic mobility shift assay, inferred by curator [GTRD, HTRI, TRRUST]; PMID 22900683, 29087512, 27924024, 10201951
- CX3CL1: chromatin immunoprecipitation assay, inferred by curator [GTRD, IntAct_via_DoRothEA, ReMap]; PMID 25040843, 29126285, 27924024, 24234451
- TBP: chromatin immunoprecipitation assay, inferred by curator [GTRD, ReMap, TRRUST]; PMID 7706261, 29126285, 27924024, 29087512, 9023117
- NFKB1: chromatin immunoprecipitation assay, inferred by curator [FANTOM4_via_DoRothEA, GTRD, ReMap, TRRUST]; PMID 29126285, 20596645, 16513841, 20211142, 19469019, 27924024 and 1 more
- FCGRT: chromatin immunoprecipitation assay, electrophoretic mobility shift assay, inferred by curator [GTRD, HTRI, IntAct_via_DoRothEA, ReMap]; PMID 29126285, 24234451, 27924024, 17709515, 22900683
- NOLC1: chromatin immunoprecipitation assay, inferred by curator [GTRD, ReMap, TRRUST]; PMID 21266110, 29087512, 29126285, 27924024
- NCOR2: chromatin immunoprecipitation assay, inferred by curator [GTRD, ReMap, TRRUST]; PMID 29087512, 29126285, 27924024, 17876798
- PTHLH: chromatin immunoprecipitation assay, inferred by curator [GTRD, ReMap, TRRUST]; PMID 29126285, 29087512, 17554373, 27924024
- IL1RN: chromatin immunoprecipitation assay, inferred by curator [GTRD, ReMap, TRRUST]; PMID 20032313, 29087512, 29126285, 27924024
- FLT4 (fms related receptor tyrosine kinase 4): chromatin immunoprecipitation assay, inferred by curator [GTRD, TRRUST]; PMID 29087512, 19901262, 27924024
- BTG2: chromatin immunoprecipitation assay, inferred by curator [GTRD, ReMap, TRRUST]; PMID 29087512, 29126285, 27924024, 17363596
- CREB3: chromatin immunoprecipitation assay, inferred by curator [GTRD, ReMap, TRRUST]; PMID 17296613, 29087512, 29126285, 27924024
- IL2: chromatin immunoprecipitation assay, inferred by curator [GTRD, IntAct_via_DoRothEA, KEGG_via_DoRothEA, ReMap, TRED, TRRUST]; PMID 29126285, 27899662, 11035116, 9737979, 17056544, 9233628 and 14 more
- THOC1: chromatin immunoprecipitation assay, inferred by curator [GTRD, IntAct_via_DoRothEA, ReMap]; PMID 22952718, 29126285, 27924024, 24234451
- BCL10 (BCL10 immune signaling adaptor): chromatin immunoprecipitation assay, inferred by curator [GTRD, IntAct_via_DoRothEA, ReMap]; PMID 29126285, 27924024, 24234451, 16280327
- AKT2: chromatin immunoprecipitation assay, inferred by curator [GTRD, ReMap, TRRUST]; PMID 29126285, 29087512, 20514445, 27924024
- BCL2L1: chromatin immunoprecipitation assay, inferred by curator [GTRD, IntAct_via_DoRothEA, KEGG_via_DoRothEA, ReMap, TRED, TRRUST]; PMID 10925251, 29126285, 14739605, 27899662, 15986355, 27924024 and 16 more
- TNFAIP3: chromatin immunoprecipitation assay, inferred by curator [FANTOM4_via_DoRothEA, GTRD, IntAct_via_DoRothEA, KEGG_via_DoRothEA, ReMap, TRRUST]; PMID 11880364, 10807933, 1381359, 29126285, 19343319, 24234451 and 5 more
- PCK2: chromatin immunoprecipitation assay, inferred by curator [GTRD, ReMap, TRED, TRRUST]; PMID 29126285, 27924024, 20137375, 17202159, 29087512
- CFLAR: chromatin immunoprecipitation assay, inferred by curator [GTRD, KEGG_via_DoRothEA, ReMap, TRRUST]; PMID 29126285, 15723831, 19343319, 18222423, 27899662, 15986355 and 2 more
- RIPK2: chromatin immunoprecipitation assay, inferred by curator [GTRD, ReMap, TRRUST]; PMID 19693652, 29087512, 29126285, 27924024
- HDAC2: chromatin immunoprecipitation assay, inferred by curator [GTRD, TRED]; PMID 27924024, 17202159
- OLR1: chromatin immunoprecipitation assay, inferred by curator [GTRD, ReMap, TRRUST]; PMID 15001526, 29087512, 29126285, 27924024
- CD40: chromatin immunoprecipitation assay, inferred by curator [GTRD, ReMap, TRRUST]; PMID 29126285, 9733827, 17031478, 27924024, 29087512, 19164127 and 1 more
- CCR3: chromatin immunoprecipitation assay, inferred by curator [GTRD, ReMap, TRRUST]; PMID 16604092, 29087512, 29126285, 27924024
- EGR1: chromatin immunoprecipitation assay, inferred by curator [GTRD, ReMap, TFactS_via_DoRothea, TRRUST]; PMID 19276347, 29126285, 21983014, 10671503, 22761861, 27924024 and 1 more
- SOCS3: chromatin immunoprecipitation assay, inferred by curator [GTRD, KEGG_via_DoRothEA, ReMap, TRRUST]; PMID 29126285, 27899662, 23335796, 27924024, 29087512
- F3: chromatin immunoprecipitation assay, inferred by curator [GTRD, HTRI, KEGG_via_DoRothEA, ReMap, TFactS_via_DoRothea, TRED, TRRUST]; PMID 29126285, 27899662, 11157486, 19167713, 12746898, 18226221 and 7 more
- NOS2: chromatin immunoprecipitation assay, inferred by curator [GTRD, KEGG_via_DoRothEA, TRED, TRRUST]; PMID 9712833, 19766095, 17081374, 15170030, 27899662, 15350552 and 7 more
- IRF7: chromatin immunoprecipitation assay, electrophoretic mobility shift assay, inferred by curator [FANTOM4_via_DoRothEA, GTRD, HTRI, ReMap, TRRUST]; PMID 15265881, 29126285, 20211142, 27924024, 11877397, 29087512 and 2 more
- CD80: chromatin immunoprecipitation assay, inferred by curator [GTRD, ReMap, TRRUST]; PMID 29126285, 27924024, 11359799, 29087512, 12860928
- TNFRSF10A: chromatin immunoprecipitation assay, inferred by curator [GTRD, ReMap, TRED, TRRUST]; PMID 29126285, 27924024, 17202159, 29087512, 21243522
- STK39: inferred by curator [TRRUST]; PMID 29087512, 18787102
- CD86: chromatin immunoprecipitation assay, inferred by curator [GTRD, ReMap, TRRUST]; PMID 10586028, 29126285, 18929846, 15895390, 27924024, 15949284 and 2 more
- WT1: chromatin immunoprecipitation assay, inferred by curator [ReMap, TRED, TRRUST]; PMID 11243407, 17202159, 29087512, 29126285
- MMP1: chromatin immunoprecipitation assay, inferred by curator [GTRD, ReMap, TRRUST]; PMID 29126285, 16210649, 16278291, 11376631, 16385502, 27924024 and 1 more
- NR4A1: chromatin immunoprecipitation assay, inferred by curator [GTRD, HTRI, ReMap, TRED]; PMID 20018891, 29126285, 27924024, 17202159, 22900683
- CCK: chromatin immunoprecipitation assay, inferred by curator [GTRD, TRRUST]; PMID 27924024, 29087512, 11022044
- NOD2: chromatin immunoprecipitation assay, inferred by curator [GTRD, IntAct_via_DoRothEA]; PMID 24234451, 27924024, 20436512
- DEFB4A;DEFB4B: electrophoretic mobility shift assay, inferred by curator [HTRI, TRRUST]; PMID 11207625, 29087512, 22900683, 12682256
- NCAM1: chromatin immunoprecipitation assay, inferred by curator [GTRD, TRRUST]; PMID 27924024, 29087512, 19091137
- IL4: chromatin immunoprecipitation assay, inferred by curator [GTRD, KEGG_via_DoRothEA, TRED, TRRUST]; PMID 12516545, 27899662, 27924024, 17202159, 29087512
- PPARA: chromatin immunoprecipitation assay, inferred by curator [GTRD, ReMap, TRED, TRRUST]; PMID 29126285, 27924024, 17202159, 29087512, 10542237
- ABCA1: chromatin immunoprecipitation assay, inferred by curator [GTRD, ReMap, TRRUST]; PMID 27924024, 29087512, 29126285, 17135302
- IL1A: chromatin immunoprecipitation assay, inferred by curator [GTRD, KEGG_via_DoRothEA, ReMap, TRRUST]; PMID 29126285, 27899662, 27924024, 29087512, 17612514
- BGN (biglycan): chromatin immunoprecipitation assay, inferred by curator [GTRD, TRRUST]; PMID 15536164, 29087512, 27924024
- PTPN13: chromatin immunoprecipitation assay, inferred by curator [GTRD, KEGG_via_DoRothEA, ReMap, TRRUST]; PMID 16306044, 29126285, 11696979, 27899662, 27924024, 29087512
- IL23A (interleukin 23 subunit alpha): chromatin immunoprecipitation assay, inferred by curator [GTRD, KEGG_via_DoRothEA, ReMap, TRRUST]; PMID 29126285, 27899662, 17569750, 27924024, 29087512, 17707233
- BMP2: chromatin immunoprecipitation assay, inferred by curator [GTRD, ReMap, TRRUST]; PMID 29087512, 16835229, 29126285, 27924024
- APOC3: chromatin immunoprecipitation assay, inferred by curator [GTRD, ReMap, TRED]; PMID 29126285, 27924024, 17202159
- IGF2BP2: chromatin immunoprecipitation assay, inferred by curator [GTRD, ReMap, TRRUST]; PMID 17426251, 29087512, 29126285, 27924024
- ERAP1 (endoplasmic reticulum aminopeptidase 1): chromatin immunoprecipitation assay, inferred by curator [GTRD, ReMap, TRRUST]; PMID 29087512, 20103633, 29126285, 27924024
- STAT1 (signal transducer and activator of transcription 1): chromatin immunoprecipitation assay, inferred by curator [GTRD, ReMap, TRRUST]; PMID 25040843, 29087512, 29126285, 27924024
- AR: chromatin immunoprecipitation assay, inferred by curator [GTRD, TRED, TRRUST]; PMID 18386814, 14715080, 15517885, 27924024, 17202159, 29087512 and 1 more
- BDKRB1: chromatin immunoprecipitation assay, inferred by curator [GTRD, ReMap, TRRUST]; PMID 27924024, 29087512, 29126285, 15705059
- CXCL2: chromatin immunoprecipitation assay, inferred by curator [GTRD, IntAct_via_DoRothEA, KEGG_via_DoRothEA, ReMap, TRED, TRRUST]; PMID 29126285, 24234451, 27899662, 17363596, 27924024, 17202159 and 2 more
- PITX3: chromatin immunoprecipitation assay, inferred by curator [GTRD, ReMap, TRED]; PMID 29126285, 27924024, 17202159
- HDAC1: chromatin immunoprecipitation assay, inferred by curator [GTRD, ReMap, TRED, TRRUST]; PMID 29126285, 27924024, 23027620, 17202159, 29087512
- ABCG2: chromatin immunoprecipitation assay, inferred by curator [GTRD, TRRUST]; PMID 10342828, 29087512, 27924024
- TNF: chromatin immunoprecipitation assay, inferred by curator [GTRD, IntAct_via_DoRothEA, KEGG_via_DoRothEA, ReMap, TFactS_via_DoRothea, TRED, TRRUST]; PMID 20237317, 10551799, 29126285, 27899662, 12058956, 9916895 and 29 more
- IL17A: chromatin immunoprecipitation assay, inferred by curator [GTRD, TRRUST]; PMID 29087512, 27924024, 21243522
- CYP19A1 (cytochrome P450 family 19 subfamily A member 1): chromatin immunoprecipitation assay, inferred by curator [GTRD, TRRUST]; PMID 15459115, 29087512, 18519709, 27924024
- EPAS1: chromatin immunoprecipitation assay, inferred by curator [GTRD, TRRUST]; PMID 29087512, 20495570, 27924024
- SAA1: chromatin immunoprecipitation assay, inferred by curator [GTRD, ReMap, TRRUST]; PMID 27924024, 29087512, 29126285, 23391827
- IER3: chromatin immunoprecipitation assay, inferred by curator [GTRD, HTRI, ReMap, TRRUST]; PMID 12360408, 29126285, 27924024, 29087512, 22900683
- KLKB1: chromatin immunoprecipitation assay, inferred by curator [GTRD, TRRUST]; PMID 15517885, 29087512, 27924024
- IL18: chromatin immunoprecipitation assay, inferred by curator [GTRD, KEGG_via_DoRothEA, ReMap, TRRUST]; PMID 10227974, 29126285, 15963597, 27899662, 29087512, 27924024 and 1 more
- PTGES: chromatin immunoprecipitation assay, inferred by curator [GTRD, ReMap, TRRUST]; PMID 17928629, 29087512, 29126285, 27924024
- TNFSF14: chromatin immunoprecipitation assay, inferred by curator [GTRD, ReMap, TRRUST]; PMID 29087512, 29126285, 27924024, 21243522
- CXCR4: chromatin immunoprecipitation assay, inferred by curator [GTRD, IntAct_via_DoRothEA, ReMap, TRRUST]; PMID 20157762, 29126285, 12690099, 20068066, 24234451, 29087512 and 3 more
- HMOX1: chromatin immunoprecipitation assay, inferred by curator [GTRD, ReMap, TRRUST]; PMID 8016102, 29087512, 29126285, 27924024
- SIRT1: chromatin immunoprecipitation assay, inferred by curator [GTRD, HTRI, ReMap, TRRUST]; PMID 20617556, 29126285, 27924024, 29087512, 22900683
- MUC6: chromatin immunoprecipitation assay, inferred by curator [GTRD, TRRUST]; PMID 27924024, 29087512, 15979574
- TRPC1: chromatin immunoprecipitation assay, inferred by curator [GTRD, ReMap, TRRUST]; PMID 29087512, 16709572, 29126285, 27924024
- TANK: chromatin immunoprecipitation assay, inferred by curator [GTRD, ReMap, TRRUST]; PMID 19392652, 29126285, 15723831, 15041463, 27924024, 29087512
- IL6: chromatin immunoprecipitation assay, inferred by curator [GTRD, KEGG_via_DoRothEA, ReMap, TRED, TRRUST]; PMID 16112536, 29126285, 27899662, 10329846, 12058956, 8752656 and 38 more
- COL7A1: chromatin immunoprecipitation assay, inferred by curator [GTRD, ReMap, TRRUST]; PMID 27924024, 29087512, 29126285, 10086338
- BRCA1: chromatin immunoprecipitation assay, inferred by curator [FANTOM4_via_DoRothEA, GTRD, ReMap]; PMID 27924024, 29126285, 10961992, 20211142
- TF: inferred by curator [TRRUST]; PMID 12744731, 29087512, 22119392
- FGF7: chromatin immunoprecipitation assay, inferred by curator [GTRD, ReMap, TRRUST]; PMID 9869450, 29087512, 29126285, 27924024
- CCL4: chromatin immunoprecipitation assay, inferred by curator [GTRD, KEGG_via_DoRothEA, TRRUST]; PMID 11342414, 29087512, 27924024, 27899662
- KLK3: inferred by curator [TFactS_via_DoRothea, TRRUST]; PMID 15517885, 29087512, 22761861, 11909978
- HIF1A: chromatin immunoprecipitation assay, inferred by curator [GTRD, KEGG_via_DoRothEA, ReMap, TRRUST]; PMID 29126285, 27899662, 18498249, 27924024, 29087512
- BCL2: chromatin immunoprecipitation assay, inferred by curator [GTRD, IntAct_via_DoRothEA, KEGG_via_DoRothEA, ReMap, TFactS_via_DoRothea, TRED, TRRUST]; PMID 29126285, 14739605, 18031796, 27899662, 18761399, 15120608 and 19 more
- NFKBIZ: chromatin immunoprecipitation assay, inferred by curator [GTRD, ReMap, TRRUST]; PMID 29087512, 29126285, 27924024, 20220144
- MAT2A: chromatin immunoprecipitation assay, inferred by curator [GTRD, HTRI, ReMap, TRRUST]; PMID 29126285, 14530285, 18226221, 27924024, 29087512, 22900683
- TIMP1: chromatin immunoprecipitation assay, inferred by curator [GTRD, ReMap, TRRUST]; PMID 14600595, 29087512, 29126285, 27924024
- MUC5B: chromatin immunoprecipitation assay, inferred by curator [GTRD, TRRUST]; PMID 20935193, 29087512, 27924024
- NOL3: chromatin immunoprecipitation assay, inferred by curator [GTRD, ReMap, TRED]; PMID 29126285, 27924024, 17202159
- TFF1: chromatin immunoprecipitation assay, inferred by curator [GTRD, ReMap, TRRUST]; PMID 17565651, 29087512, 29126285, 27924024
- TLR7: chromatin immunoprecipitation assay, inferred by curator [GTRD, ReMap, TRRUST]; PMID 16423052, 29126285, 20658750, 27924024, 29087512
- CRHR1: chromatin immunoprecipitation assay, inferred by curator [GTRD, TRRUST]; PMID 29087512, 27924024, 20233629
- ERAP2 (endoplasmic reticulum aminopeptidase 2): chromatin immunoprecipitation assay, inferred by curator [GTRD, ReMap, TRRUST]; PMID 29087512, 20103633, 29126285, 27924024
- CDKN1A: chromatin immunoprecipitation assay, inferred by curator [GTRD, IntAct_via_DoRothEA, ReMap, TRRUST]; PMID 29126285, 24234451, 18954936, 25040843, 27924024, 29087512 and 2 more
- CTNNB1: chromatin immunoprecipitation assay, inferred by curator [GTRD, TRED]; PMID 27924024, 17202159
- PTEN: chromatin immunoprecipitation assay, inferred by curator [GTRD, ReMap, TRRUST]; PMID 29126285, 19940030, 17334236, 27924024, 29087512
- CD69: chromatin immunoprecipitation assay, inferred by curator [GTRD, IntAct_via_DoRothEA, ReMap, TRRUST]; PMID 29126285, 24234451, 27924024, 18045535, 29087512, 10480634
- CD83: chromatin immunoprecipitation assay, inferred by curator [GTRD, ReMap, TRRUST]; PMID 29087512, 29126285, 27924024, 19164127
- CXCL1: chromatin immunoprecipitation assay, inferred by curator [GTRD, KEGG_via_DoRothEA, ReMap, TRED, TRRUST]; PMID 29126285, 27899662, 15958549, 10530453, 27924024, 17202159 and 3 more
- SOD2: chromatin immunoprecipitation assay, inferred by curator [GTRD, ReMap, TRRUST]; PMID 11880364, 29126285, 19507253, 14515147, 27924024, 15330761 and 2 more
- AMH: chromatin immunoprecipitation assay, inferred by curator [KEGG_via_DoRothEA, ReMap, TRRUST]; PMID 29126285, 27899662, 15383177, 18710704, 29087512
- IFNG: chromatin immunoprecipitation assay, electrophoretic mobility shift assay, inferred by curator [GTRD, HTRI, KEGG_via_DoRothEA, ReMap, TRRUST]; PMID 29126285, 27899662, 18690006, 17407192, 9374532, 27924024 and 3 more
- IFNB1: chromatin immunoprecipitation assay, inferred by curator [GTRD, TRED, TRRUST]; PMID 15955070, 16125763, 12077266, 17496231, 17079305, 27924024 and 4 more
- EBI3: chromatin immunoprecipitation assay, inferred by curator [GTRD, ReMap, TRED, TRRUST]; PMID 29126285, 9733827, 27924024, 17202159, 29087512
- GSK3A: chromatin immunoprecipitation assay, inferred by curator [GTRD, ReMap, TRRUST]; PMID 11579131, 29087512, 29126285, 27924024
- FN1: chromatin immunoprecipitation assay, inferred by curator [GTRD, IntAct_via_DoRothEA, ReMap, TFactS_via_DoRothea, TRED, TRRUST]; PMID 25314079, 29126285, 24234451, 22761861, 27924024, 17202159 and 4 more
- PTX3: chromatin immunoprecipitation assay, inferred by curator [GTRD, HTRI, ReMap, TRED]; PMID 29126285, 18226221, 27924024, 17202159, 22900683
- HSD11B2: chromatin immunoprecipitation assay, inferred by curator [GTRD, ReMap, TRRUST]; PMID 29087512, 15659537, 29126285, 27924024
- CCL5: chromatin immunoprecipitation assay, inferred by curator [GTRD, KEGG_via_DoRothEA, TRED, TRRUST]; PMID 11259372, 9120310, 11413310, 27899662, 12122011, 11389171 and 5 more
- AGT: chromatin immunoprecipitation assay, inferred by curator [GTRD, TRED, TRRUST]; PMID 10628750, 27924024, 8613256, 17202159, 29087512
- BAX: chromatin immunoprecipitation assay, inferred by curator [GTRD, ReMap, TRRUST]; PMID 29126285, 18158998, 27924024, 29087512, 20056115
- HDAC7: chromatin immunoprecipitation assay, inferred by curator [GTRD, ReMap, TRRUST]; PMID 29087512, 29126285, 27924024, 21243522
- VEGFD (vascular endothelial growth factor D): chromatin immunoprecipitation assay, inferred by curator [GTRD, KEGG_via_DoRothEA, ReMap, TRRUST]; PMID 29126285, 18941249, 27899662, 27924024, 29087512
- HPSE: chromatin immunoprecipitation assay, inferred by curator [GTRD, ReMap, TRRUST]; PMID 29126285, 14558943, 17715045, 27924024, 29087512
- HES1: chromatin immunoprecipitation assay, inferred by curator [GTRD, ReMap, TRRUST]; PMID 29087512, 29126285, 27924024, 17876798
- NAMPT: chromatin immunoprecipitation assay, inferred by curator [GTRD, ReMap, TRRUST]; PMID 27924024, 29087512, 29126285, 16701870
- IFNA1;IFNA13: chromatin immunoprecipitation assay, inferred by curator [GTRD, TRRUST]; PMID 29087512, 27924024, 8035474
- MGMT: chromatin immunoprecipitation assay, inferred by curator [GTRD, ReMap, TRRUST]; PMID 29126285, 29087512, 22675172, 27924024
- FOXP3: chromatin immunoprecipitation assay, inferred by curator [GTRD, ReMap, TRRUST]; PMID 29126285, 23178569, 20462637, 27924024, 29087512
- IL10: chromatin immunoprecipitation assay, inferred by curator [GTRD, ReMap, TRRUST]; PMID 29087512, 19124729, 29126285, 27924024
- CASP8: chromatin immunoprecipitation assay, inferred by curator [GTRD, ReMap, TRED]; PMID 29126285, 27924024, 17202159
- CYP3A7: chromatin immunoprecipitation assay, inferred by curator [GTRD, TRRUST]; PMID 27924024, 29087512, 19928584
- CDH13: chromatin immunoprecipitation assay, inferred by curator [GTRD, TRED]; PMID 27924024, 17202159
- TAP2: chromatin immunoprecipitation assay, inferred by curator [GTRD, ReMap, TRRUST]; PMID 29087512, 29126285, 27924024, 18694960
- CSNK2A1: chromatin immunoprecipitation assay, inferred by curator [GTRD, ReMap, TRRUST]; PMID 19027835, 29087512, 29126285, 27924024
- NFKB2: chromatin immunoprecipitation assay, inferred by curator [FANTOM4_via_DoRothEA, GTRD, KEGG_via_DoRothEA, ReMap, TRED]; PMID 29126285, 27899662, 20211142, 27924024, 7541912, 17202159
- PGR: chromatin immunoprecipitation assay, inferred by curator [GTRD, TRED, TRRUST]; PMID 17202159, 29087512, 27924024, 8626413
- CSRP1: chromatin immunoprecipitation assay, inferred by curator [GTRD, TRED]; PMID 27924024, 17202159
- CARM1: chromatin immunoprecipitation assay, inferred by curator [GTRD, ReMap, TRRUST]; PMID 29087512, 20462455, 29126285, 27924024
- SEC14L3: chromatin immunoprecipitation assay, inferred by curator [GTRD, ReMap, TRRUST]; PMID 29087512, 29126285, 27924024, 18694960
- ICAM1: chromatin immunoprecipitation assay, electrophoretic mobility shift assay, inferred by curator [GTRD, HTRI, IntAct_via_DoRothEA, KEGG_via_DoRothEA, ReMap, TFactS_via_DoRothea, TRED, TRRUST]; PMID 22001597, 29126285, 16385502, 11463837, 27899662, 22708120 and 37 more

Transcription factor: RELA (RELA proto-oncogene, NF-kB subunit)
